microRNA set: BGAL12
Species: Arabidopsis thaliana
Database: miEAA, NPInter mature

microRNAs (2):
- ath-miR865-5p
- ath-miR773b-3p
